Conduct Disorder
Homo sapiens, Enrichr library DisGeNET

Set type: genes associated with a disease
Resource: https://www.disgenet.org

Genes (21):
EXT1 NR3C1 SOSTDC1 MAOA COMT CAMK2A C1QTNF7 ADAM10 SLC6A4 ALDH2 GJA1 DBH OSR1 DRD4 DRD5 DRD2 SLC6A3 LMO3 EFNA5 GABRA2 HTR1B
